microRNA set: SLC1A4
Species: Homo sapiens
Database: miEAA, NPInter mature

microRNAs (15):
- hsa-miR-26b-3p
- hsa-miR-3194-5p
- hsa-miR-633
- hsa-miR-554
- hsa-miR-135a-5p
- hsa-miR-3140-3p
- hsa-miR-1228-3p
- hsa-miR-140-3p
- hsa-miR-615-3p
- hsa-miR-135b-3p
- hsa-miR-4267
- hsa-miR-1912-3p
- hsa-miR-551b-3p
- hsa-miR-26a-2-3p
- hsa-miR-1183
